myricetin TTD 00009430
Homo sapiens, Enrichr library DSigDB

Set type: genes related to a drug: targets, kinase assay hits, perturbation signatures and literature links
Resource: http://tanlab.ucdenver.edu/DSigDB/DSigDBv1.0/

Genes (63):
PIM2 TOP1 PIK3CA GSTO1 PIK3CG CBX1 APOBEC3G ALPG CYP2C19 MBD2 RECQL FEN1 PSIP1 TOP2A HSP90AA1 CASP6 PAFAH1B3 BLM GFER HPGD EZH2 RIN1 BAZ2B POLI HSD17B10
L3MBTL1 SENP8 MPHOSPH8 RNASEH1 APEX1 APOBEC3A ABL1 PLA2G7 MAPT EHMT2 SENP1 GPR35 CLK3 POLB STK33 POLH ALOX15 ALPL PRMT1 CYP2C9 GSK3A WRN TDP1 ALDH1A1 PLK1
ESR1 ITGA4 TRA PAFAH1B2 FGF22 POLK KDM4E UHRF1 KDM4A CYP1A2 GLS THPO PREPL
